daunorubicin
Homo sapiens, Probes & Drugs

Targets (72):
- ABCB1 (ATP binding cassette subfamily B member 1): cellular pActivity 5.6
- ABCC1 (ATP binding cassette subfamily C member 1 (ABCC1 blood group)): biochemical pActivity 7.16; cellular pActivity 5.56
- ABCC2 (ATP binding cassette subfamily C member 2): cellular pActivity 4.31
- ADORA2A (adenosine A2a receptor): biochemical pActivity 4.52
- ADORA3 (adenosine A3 receptor): biochemical pActivity 4.58
- ADRA2B (adrenoceptor alpha 2B): biochemical pActivity 4.85
- ADRA2C (adrenoceptor alpha 2C): biochemical pActivity 4.76
- ADRB1 (adrenoceptor beta 1): biochemical pActivity 4.55
- ALDH1A1 (aldehyde dehydrogenase 1 family member A1): biochemical pActivity 4.4
- APEX1 (apurinic/apyrimidinic endodeoxyribonuclease 1): biochemical pActivity 5.0
- AR (androgen receptor): biochemical pActivity 4.85
- AVPR1A (arginine vasopressin receptor 1A): biochemical pActivity 5.44
- BLM (BLM RecQ like helicase): biochemical pActivity 4.67
- BRCA1 (BRCA1 DNA repair associated): biochemical pActivity 4.85
- CCKAR (cholecystokinin A receptor): biochemical pActivity 4.62
- CHRM1 (cholinergic receptor muscarinic 1): biochemical pActivity 4.84
- CHRM3 (cholinergic receptor muscarinic 3): biochemical pActivity 4.89
- CHRNA4 (cholinergic receptor nicotinic alpha 4 subunit): biochemical pActivity 4.97
- CYP1A2 (cytochrome P450 family 1 subfamily A member 2): biochemical pActivity 4.5
- CYP3A4 (cytochrome P450 family 3 subfamily A member 4): biochemical pActivity 4.5
- DRD2 (dopamine receptor D2): biochemical pActivity 4.86
- DRD3 (dopamine receptor D3): biochemical pActivity 4.75
- ESR1 (estrogen receptor 1): biochemical pActivity 5.41
- FBXO3 (F-box protein 3): biochemical pActivity 4.85
- FFP: biochemical pActivity 4.9
- FTL (ferritin light chain): biochemical pActivity 4.72
- GHSR (growth hormone secretagogue receptor): biochemical pActivity 5.29
- HDAC1 (histone deacetylase 1): biochemical pActivity 7.33
- HDAC6 (histone deacetylase 6): biochemical pActivity 7.7
- HDAC8 (histone deacetylase 8): biochemical pActivity 6.66
- HIF1A (hypoxia inducible factor 1 subunit alpha): biochemical pActivity 5.25
- HRH1 (histamine receptor H1): biochemical pActivity 4.73
- HRH3 (histamine receptor H3): biochemical pActivity 4.75
- HSD17B10 (hydroxysteroid 17-beta dehydrogenase 10): biochemical pActivity 4.5
- HSP90AA1 (heat shock protein 90 alpha family class A member 1): biochemical pActivity 5.64
- HSP90AB1 (heat shock protein 90 alpha family class B member 1): biochemical pActivity 5.64
- HTR2C (5-hydroxytryptamine receptor 2C): biochemical pActivity 4.85
- HTR3A (5-hydroxytryptamine receptor 3A): biochemical pActivity 4.89
- HTT (huntingtin): biochemical pActivity 5.65
- KDM4E (lysine demethylase 4E): biochemical pActivity 4.45
- KMT2A (lysine methyltransferase 2A): biochemical pActivity 4.78
- LEF: biochemical pActivity 4.65
- MAPK1 (mitogen-activated protein kinase 1): biochemical pActivity 4.55
- MAPT (microtubule associated protein tau): biochemical pActivity 5.32
- MC3R (melanocortin 3 receptor): biochemical pActivity 4.54
- MEN1 (menin 1): biochemical pActivity 4.88
- MMP2 (matrix metallopeptidase 2): biochemical pActivity 5.72
- NPSR1 (neuropeptide S receptor 1): biochemical pActivity 5.1
- NR1I2 (nuclear receptor subfamily 1 group I member 2): biochemical pActivity 5.03
- NR3C1 (nuclear receptor subfamily 3 group C member 1): biochemical pActivity 6.96
- OPRD1 (opioid receptor delta 1): biochemical pActivity 4.79
- OPRM1 (opioid receptor mu 1): biochemical pActivity 4.62
- PAX8 (paired box 8): cellular pActivity 5.81
- PDE4D (phosphodiesterase 4D): biochemical pActivity 4.66
- PEPD (peptidase D): biochemical pActivity 6.52
- PGR (progesterone receptor): biochemical pActivity 5.13
- POLB (DNA polymerase beta): biochemical pActivity 4.55
- PTGS2 (prostaglandin-endoperoxide synthase 2): biochemical pActivity 5.55
- RECQL (RecQ like helicase): biochemical pActivity 4.5
- RORC (RAR related orphan receptor C): biochemical pActivity 5.55
- S100A4 (S100 calcium binding protein A4): biochemical pActivity 6.63
- SLC29A1 (solute carrier family 29 member 1 (Augustine blood group)): biochemical pActivity 4.84
- SLC6A2 (solute carrier family 6 member 2): biochemical pActivity 4.99
- SLC6A3 (solute carrier family 6 member 3): biochemical pActivity 4.75
- SLC6A4 (solute carrier family 6 member 4): biochemical pActivity 4.96
- TBXA2R (thromboxane A2 receptor): biochemical pActivity 4.6
- THRB (thyroid hormone receptor beta): biochemical pActivity 4.5
- TOP2A (DNA topoisomerase II alpha): inhibitor; biochemical pActivity 8.0; drug target
- TOP2B (DNA topoisomerase II beta): inhibitor
- TP53 (tumor protein p53): biochemical pActivity 4.65
- TSHR (thyroid stimulating hormone receptor): biochemical pActivity 5.7
- USP2 (ubiquitin specific peptidase 2): biochemical pActivity 5.0
